Ell (Suppressor of Triplolethal)
Drosophila melanogaster, TFLink, small- and large-scale evidence

Targets (58):
pan Actbeta Zyx Ephrin CaMKII anne Zip102B Asator CG11076 CG32016-RC Dyrk3 lgs Arl4 Slip1 Cals yellow-h apolpp ND-49 eIF4G1 pho Hcf CG33941 Rad23 CG11049-RE Cadps
Pur-alpha Crk myo Kif3C Sox102F Rnf11 CG31998-RA Taf3 Eph-RC CG31999 toy bip2-RA ci CG32017 PMCA PlexB sv 4E-T PIP4K Mitf Eph Ank RpS3A MED26 CG11360
CG31998 Tdg Thd1-RA ey Arf4 ATPsynbeta gw ABCD
